Men1 (multiple endocrine neoplasia 1) (part 1 of 3)
Mus musculus, TFLink, small- and large-scale evidence

Targets (10761):
Gtpbp10 Nos1ap Col12a1 Akt1s1 Psmc2 Ptrh1 Tbc1d10c Pak6 Cct6b Poldip2 Mettl25b Hnrnpd Cdh1 Spata6 Srebf1 Sh3bp4 H2ax Csnk1d Acp6 Casp7 Sack1e Socs4 Ldlrap1 Fut7 Cks2
Catsperd E130116L18Rik Ficd Gm28778 Btbd19 Rnaseh2a Dpy19l1 Dbf4 Smarcc1 Cfap57 Mpv17l2 Mxd1 Sf1 Lpgat1 Dimt1 Kcnk15 Naa35 Eif1a Irs1 Emilin2 Spag9 Nbdy Stip1 Tbc1d5 Tango2
Macroh2a2 Arhgap17 Iars1 Rnaseh1 Cwf19l2 Clk1 Jade3 Marchf8 Slc7a7 Rmi1 Pspn Hectd2 Man2c1 Rrp8 Wdr83 Hars1 1700109H08Rik Skap1 Tle4 Bacc1 Zfp687 Ankrd63 Rnf103 Trim68 H1f2
Ak1 Micos10 Nnt Trbj2-2 Lhfpl6 Sipa1l1 Gm21983 Ahnak2 Cend1 Pvr Tmem201 Pibf1 Cirsr Adi1 Traj20 Mgat2 Npas2 Vps4b Rd3 Kpna3 Psmc1 Maml3 Fh1 Lpar6 Zbtb38
Mgat4a Wdr89 Zgrf1 Scarf2 Ripk1 Mpnd Dnlz Ski 4933424G06Rik Naglu Cr1l Gm11175 Arpc2 Atp5pd Nudt18 Atg12 Pbx1 Rcl1 Actr10 Slc39a2 Ccdc122 Dhx58 Sncb Ano6 Top2b
Rpia Rwdd1 Stat5a Maml1 Aasdhppt Gyg1 Kdm3b Ube2d2a Pitpnm1 Zswim9 Derpc Bbc3 Plagl1 Trir Rtel1 Exosc9 Cyp2r1 Wac Trim34b Inhca Zfand5 Mtfmt Grk6 Eif3j1 Eprs1
Setd6 Trnau1ap Polh Aldh1a3 Acad8 Mvb12b Kctd7 Chid1 Pbx3 Rps3 Bmp8b Rcbtb2 Siah1a Asf1b Pigyl Ovol1 She Mlycd Dph1 Abcf3 Ttc9b Timcc Psme1 Arl8a Fam241a
Mtch1 Tnfaip3 Pms2 Ccdc141 Ppp2r5a Ttc32 Prkcg Dusp22 Srfbp1 S100a10 Mrps35 Cers4 Cdca7l Mib2 Rnf34 Garin4 Qrich1 Atraid Msh2 Tet3 Twnk Jmjd7 Ccdc134 Axin1 Lztr1
Dctn2 Tmem126b Fastk Swt1 Gata3 Trmt2b Dpf2 Atp7a Srsf10 Gpr160 Zfp606 Vegfb Lyrm7 Prorp Slc26a11 Pdcl Xntrpc Zfp790 Cic Nf2 Ptpn5 Drosha Rps24 Pcna 9130213A22Rik
Cebpg Pom121l2 Tbc1d20 Ammecr1l Plce1 Hccs Snx4 Pgls Cmip Armc12 Plcxd1 Epo Marf1 Usb1 Nacc1 Cpsf4 Zfp326 Muc1 Misp3 Tgfb3 Trex1 Ncdn Grhpr Tdp2 Tm9sf4
Gm42878 Card9 Pcsk6 Csnk1g2 Cpsf2 Rad17 Nrtn Gpx4 Arf6 Tmem248 Prkar1a Tubg2 Pef1 Ino80d Plekhb1 S1pr5 Itgb2 Borcs5 Erp29 Usp31 Fam98c Nipsnap2 Rusc1 Gpatch3 Cdk13
Casp9 Ddx50 Fam216a Etv4 Tbc1d9b Stat3 Acvrl1 P2ry10b Atf1 Ppp3cc Ddx25 Socs6 Tab1 Ift25 Mpv17l Epb41l1 Rbl1 Cyfip1 Lrba Gm128 Cspp1 Naa50 Jrk Ythdf3 Calm1
Tmem217 Dnajc18 Hdac5 Ttc19 Lrrc8d Rexo2 Agpat5 Naxe D17H6S53E Map3k11 Ndufa1 Prx Hmgxb3 Harbi1 Grpel1 Fbxo25 Mknk1 Ndst1 Rassf8 Dusp12 Lmo7 Cfap97d2 Taldo1 Isg20 Ccm2l
Fdx1 Adam9 Gpn3 Icam4 Pxk Lrrk1 Slx1b Pdxdc1 Hipk3 Nipa2 Pdrg1 Luc7l Slc25a24 Setd5 Fyco1 St14 Adamts4 Wdr26 Rabggtb Pi4ka Zfp940 Atp13a3 Lrr1 Ipo8 Mtmr10
Zfp53 Bloc1s1 Khk Rhbdd1 Fbxo7 Klhl15 Gimap6 Pnpo Isg15 Ifi27l2a Smim7 Ncoa1 Hcn1 Ankrd6 Eeig1 Zfp770 Pex1 Phactr1 Slain1 Ubtd1 Spint2 Ciao3 Serinc3 Lrrc40 Ramacl
Ss18l2 Slc67a2 Naf1 Tbx2 Prmt2 Lekr1 Fut8 Sumf1 Lypla2 Plk3 Dcaf13 Ccdc88a Nwd1 Bbip1 Ssu72 Tmem50b Yars1 Szrd1 Alpk2 Ap5b1 Tmem41b Adam8 Cdh23 Uhmk1 Med28
Phf8 Fes Rcan3 Nprl2 Ccdc92 Hyls1 Tia1 Isy1 Srsf1 Brap Slc38a3 Psme3 Gm5475 Uhrf1 Vta1 Pqbp1 Kcnb2 Atp6v0b Cbx7 Hp1bp3 Rimkla Btaf1 Cndp2 Cd46 Hadha
Mllt3 Nagk Rundc3a Nme4 Runx3 Irag1 Zfp532 Pptc7 Cbl Helb Ifnar1 Azi2 Camta1 Cep162 Tmem266 Taf13 Ptpn4 Gtpbp4 Mrpl12 Ssbp3 Rhbdd3 Zmym3 Ninj1 Lif Zfp867
Kcnj12 Med12 Dsn1 Map1a Exoc3l Ppib H2-T10 Sepsecs Oser1 Plppr3 Ptpn13 Hsf1 9030612E09Rik Rxylt1 Cox11 Phc3 Cd83 Aagab Tmsb15b1 Faah Eme1 Sh3gl3 Snph Ppp1r3b Irak3
Septin1 Pafah1b3 Mettl4 Sack1f Nudt17 Tle1 Necab3 Thoc1 Orc3 Plxnc1 Btg1 Qrsl1 Vamp4 Klf11 Slain2 Atg3 Flt4 Rpusd4 Mrps26 Mmp23 Mogs Tbc1d19 Rab9 H2bc14 Gpbp1
Trim47 Mrps9 Mx2 Ddx6 Clec16a Sim1 Emg1 Ckap2l Stmn1 Xrcc6 Stard7 Rad54l2 Vapa Nr2c2 Ppp2r5c Pcyt1a Mylip Trpm7 Fcgr3 Chd8 Ndnf Myo9b Ntn3 Coxfa4 Prdm4
Rft1 Mtrr Arhgdia Gm10719 Nop16 Leng9 Psen1 Ppie Tmem220 Ranbp1 Glis2 Opn3 Trmt6 Isoc2b Cmtr1 Vstm5 Pomt1 Ttl Actrt3 Hoxb1 Prickle1 Dek Ccdc162 Mospd1 Tjp3
Eno2 Sh3bp1 Psmb9 Gatad2b Manea Pop4 Rad51 Zbtb4 Mettl18 Tcf3 Fbxo8 Tent5b Gm21981 Rpa1 Cd86 Slc15a4 Tbrg1 Prdm13 Selenoo Rnf31 Tsfm Itsn2 Zfp7 Lpar2 Rbm39
Nupr2 Osbpl2 Ntrk3 Tbl1x Ahdc1 Smad7 Mapk4 Tufm Aatf Bin3 Phospho2 Ppih Lin7c Phb2 Alg12 Mri1 Nrn1 Rbbp7 Arhgef39 Pdcd7 Serbp1 Meis2 Tsc22d4 Msh6 Uchl5
Lrrc20 Traj26 Ppp1r37 Orc1 Amz2 Fubp3 Pheta1 Manbal Lrp5 Sec22b Gm20695 Gpr68 Rapgef4 Coasy Tmcc3 Ogfod1 Rnf207 Zfp935 Naprt Invs Ank1 Slc44a2 Inafm2 Amigo2 Parn
Ptger4 Mettl23 Agpat1 Ptges3 Gm49342 Ncaph Rpl32 Rbm15 Fst Elavl1 Rpl28 Mms22l Tmem74b Dnah1 Hsd17b8 Mettl9 Pum2 Nmt1 Gng8 Spsb1 Gramd1a Irak1bp1 Ccng2 Neil1 A330017A19Rik
Eid1 Mrpl32 Hyou1 Impa1 Gpld1 Fcho2 H2bc18 Zfp40 Galk2 Vti1a Plcb2 Tmem231 Pnn Idh3b Nuak1 Fnbp1 Gad2 Oip5 Mosmo Ilkap Primpol Ccdc184 Rps8 Slc66a1 Atp5f1c
Cacnb2 Drc8 Dcun1d5 Ado Zbtb8os Ruvbl1 Mecp2 Hdhd3 Rapgef1 Snrnp40 Psmd4 Fam110a Acat1 Rwdd3 Cdkn2c Lama5 Cdk4 Dnajc16 Fech Tasor2 Smc5 Ppip5k2 Adhfe1 Abcg2 Hsp90ab1
Sptan1 Kif2c Slc38a12 Frmd8 Bnip3l Clta Ubap2l Etf1 Tacc2 Hrh2 Lhx1 Atp6v1g3 Traj11 Atp10d Pura Tnfaip8l1 Mecom Il10ra Psmd2 Dennd6a Gtse1 Pced1a Brd10 Adam19 Fkbp14
Rad23a Nlgn2 Cbln3 Acss1 Ripk4 Ncapg Ebf4 Mtmr7 Clcc1 Dph3 Med13 Cercam Cacng4 Gm10718 Pcnx3 3110001I22Rik Ccdc51 Pdzd7 Ift38 Vgll4 Srsf5 Rhoq Psma3 Itga1 6430550D23Rik
Zfp369 Prmt9 Cyb5r1 Mtdh Mtfr2 Smap2 Cct3 Gm17324 Pdlim7 Sec24b Ncor2 Shq1 Polm Ccbe1 Cemip2 Xpa Neu2 Tut4 Sfi1 Abhd8 Lzts2 Klhdc8a Gucy1a1 Mgat1 Polr1b
Rab2b Lrrc8a Pcm1 Prcd Etnk1 Nop2 Arhgap11a Prss36 Ppp1r9b Dio3 Elf2 Abcg3 Parp6 Ubac2 Abcg1 Rab35 Ap2a2 Acad9 Pde4a Nup35 Cyp1a1 Unc45a Mlkl Dop1a Arglu1
Osgin1 Inpp5d Tnk1 Mob2 Kif1c Foxa3 Gfm2 Adck1 Slc27a1 Srrm2 Yipf2 Tsku Sdccag8 Mtnd6 Nup188 Cfap119 Mesd Mex3d Mief2 Foxp1 Snrnp48 Bud23 Cebpa Bspry Igsf9
Dcbld2 Nectin2 Slc6a9 Mapkapk5 Atr Herpud2 Pisd Pkm Slc9a6 Best2 Cenpi Phf7 Trim17 Pcyox1l Atosb H2ac25 Fbxw2 Tmem131l Ccnd2 Myo1h Adarb1 Taok1 Flt1 Traj23 Coq4
Ncoa2 Calm3 D330020A13Rik Tmem232 Ehbp1l1 Itfg1 Xaf1 Ark2n Clcn5 Fem1c Taf6 Fn3k Atp2a2 Ncbp3 Dhx15 Hdhd5 Alg14 Msrb3 Cass4 Zpbp Macroh2a1 Rasal3 Galnt10 Pgs1 Msto1
Rnf121 Ttc17 Mboat4 Arcn1 Crkl Cacna2d2 Gm28042 Prrg1 Nudt8 Nr4a3 Cep83 Purg Fcho1 Nfat5 Tamalin Tiam2 Cotl1 Fut2b Hmx3 Mettl2 Wdr35 Eif4e3 P2ry6 Dap Ptch2
Ddx59 Rpl17 Klf9 Sh2b1 Sertad2 Fam3a Cstb Dmxl1 BC106179 Pmp22 Akap17b Trmu Adcy7 Apbb2 Tuba8 Timm22 Uck2 Obsl1 Sult4a1 Hnrnpll Slc7a6os Abraxas1 Pggt1b Antxr2 Pikfyve
Mcts2 Klhdc8b Cd274 Tmed4 Trpm8 Ppfia4 Plekhj1 Asb2 Ddx27 Zbtb2 Gorab Malsu1 Imp4 Atn1 Pygl Shmt1 Nudcd1 Ubfd1 Safb2 Ybx3 Pacsin1 Xylt2 Pml Klhl8 Wnt1
Tmem170 Bag6 Slc25a4 Ccdc174 Neurog1 Itpr3 Gpr20 Usp20 Btbd9 Slc7a1 Arfgap1 C1d Ak4 Zfp942 Tmtc2 Zfp266 Pign Zfp560 Tns1 Btbd17 Focad Xiap Mtx1 Gtf2h3 Ier5l
Mlf2 Myo10 Nme7 Zfp703 Tmbim1 Mbnl3 Spry1 Pcnx4 Mis12 Ids Kcmf1 Ctsz Uggt1 Gna15 Nme1 Hs3st5 Smarcd2 Hbs1l Camta2 Als2cl Zxdc Snx5 Trim35 Mier1 L3mbtl2
Wwp1 Asmt Ints2 Marcksl1 Zc3h18 Cacfd1 H1f1 Slc22a5 Uba52 Ntng1 Mast3 Tssk6 Paox Prpf4b Fdft1 Atp5mf Zfp62 Dpep2 Ccrl2 Suclg1 Snx15 Timp3 Rilpl1 Gnptg Slc4a4
Patz1 Fbxl8 Ube2z Hemk1 Prrc2a Jkamp Echdc1 Fam167b Satb1 Phlpp2 Ankle2 Iqsec1 Mlh1 Atxn1l Bbs5 Map3k2 Aox1 Nacad Inpp5e Polr2i Pdk1 Phc2 Zfp672 Dph7 Fbn1
Fbxl6 Capn3 Kpna4 Glrx2 Ccr8 Thop1 Ssr4 Sec11a H1f3 Cmc1 Abhd15 BC049762 Sec14l2 Slc14a1 Qtrt1 Cfap97 Zc3h12a Dffb Grb7 Map2k3 Prdm1 Ttc4 Slc75a1 Prss32 Kif13a
Unc50 Shcbp1l Itgb1bp1 Cdyl2 Stard9 Snx10 Samd13 Ccno Glcci1 Prkcz Tpst1 Stim2 Pde8a Larp4b Bbs1 Drg1 Sirt7 Jrkl Usp3 Otub1 Txlna Lhpp Vps37b Fndc4 Ago2
Dapk3 Ovca2 Zc3h13 Sdha Trank1 Nicol1 Pomp Igsf8 Mtmr9 Msantd2 Auts2 Eci2 Entpd6 Zfp36l1 Myg1 Pstpip1 Spcs2 Foxl2 Usp50 A830031A19Rik Dtymk Slc4a10 Sh2d1a Gen1 Thap7
Mdm4 Nabp1 Apbb3 Atp9a Stard6 Cox7a2 Ube2t Gm29394 Taf3 Amfr Sf3a2 Gkap1 Marchf2 Nbeal2 Atp1b2 Phf12 Zfp322a Ncbp1 Ssh2 Slc16a1 Unc13a Tmem109 Smg9 Flad1 Calhm2
Slc25a23 Rcc1l Susd3 Clcn4 Rbm15b Fhod1 Skic8 Cox17 Klf4 Npm3 Cd52 Lhfpl3 Cldn18 Mtmr4 Ywhae Afg2a Clic4 Rcor2 Vcf1 Pon3 Ptpn6 Cct5 Gm20390 Hoxc5 Fev
Ro60 Mt1 Nr1h2 Ndufaf6 Gsg1l Txndc11 S100a5 Sft2d2 Ccdc88c Pagr1a Ago4 Bdh1 Banf1 Hdac7 Gtf3c3 Sppl2a Il7 Cops4 Gpam Ttc14 Dhps Wnt5a Slc6a6 Zfp354a Atp6ap1
Dbil5 Pla2g12a Arid1a Nudc Lactb2 Zbtb47 Ncapg2 S1pr1 Cks1b Cdpf1 Anks1b Setd3 Spg7 Chst15 Tomm34 Vcpkmt Zfx Bnc2 Dcp1b Dzip3 Ddn Prelid1 Tmem243 Tm9sf1 Tnrc6c
Med15 Trappc13 Eif4h Ift74 Snap29 Cobll1 Ufc1 Jade2 Zfp871 Mxi1 Pom121 Acvr1c Ebpl Aste1 Lgalsl Entrep2 Prkce Ddx55 Axin2 Tex14 Pkp4 Sqle Pcmt1 Ext1 Zfp974
Prm1 Pigh Tex30 Gata3os Nsd1 Sec61b Rpl34 Osm Plekho2 Polr2l Ptp4a3 Erfe Idua Whrn Golph3 Baz1b Ighmbp2 Ccdc77 Rae1 Cacnb1 Trak2 Skp2 Psmd1 Acad10 Rps27l
Cox4i2 St3gal6 Drc1 Wdfy1 Rcor1 Prcc Traj35 Nme3 Cfap58 Vma21 Hectd4 Pld1 Thap12 Sdhc Adpgk Fam117a Wscd2 Rhd Sprtn Cant1 Supt3 Tmem198b Atad2b Atxn10 Bcl11a
Rasgrp2 Nap1l4 Nup210l Trmt1 Card10 Mettl25 Nsa2 Sp2 Ddx52 Arid4a Ciroz Nprl3 Rufy3 Tubgcp4 Wee2 Rpl22l1 Tec Cym Lsr Cripto Ptpn22 Actg1 Exosc2 Cfap251 Ssbp2
Bcl2l15 Hapln4 Gfra2 Tlx2 Gripap1 Ppdpf Fam89b Hk2 Mtif2 Usp22 Pianp Fam111a Efna1 Zfpm1 Trgv3 Ifitm7 Mrpl45 Hnf1b Celf6 Mfsd1 Aga Pet117 Sil1 Rfwd3 Gart
Cmtm5 Zeb2 Tepsin Dnaaf11 Tfpi Gnb1 Cspg5 Ttc24 Dhx36 Cpt2 Cryzl2 Trim14 Tas1r1 Rsu1 Gjb3 Cstf1 Gm21992 Pgap6 Lrrc45 Pcnp Hexd Scai Idh2 Tom1 Ascc3
Shf Zranb1 Ptpn18 Catsperh Ubn2 Nol9 Cebpd Mgat4b Larp1b Spaca7b Zfp341 Jdp2 Tcf7l2 Gnat2 Acer3 Atp1b3 Gimap9 Tkfc Cdc42bpa Icam5 Hopx Sympk Mettl6 Dab2 Kcnj13
Bcas2 Xpo7 Mob3a Gemin4 Eif4a1 Foxj3 Dennd2d Rasd1 Trmt1l Pacsin2 Styx Kat6b Cox10 Dars1 Slc39a7 Heatr5b Arl4a Anapc1 Atp2c1 Ttll1 Ctxn1 Rspry1 Coq10b Pick1 Trim34a
Lmbrd1 Acad11 Abr Prrc1 Ndufb8 Rps19bp1 Elapor1 Il16 Kctd15 Det1 Nifk Atf6b Nudcd2 Map4k2 Natd1 Bmpr1a Fancc Rab3a Agbl5 Galnt1 Cdca3 Moap1 Taf9 Fbxl21 Rbpj
Dst Aamdc Cdc42ep3 Ermp1 Kcnh2 Gbp2 Pcsk7 Cep68 Mlf1 Abhd4 Pnpla8 Scamp3 Capns1 Creb1 Gm10644 Nqo2 Gid8 Mpc1 Ndrg4 Kmt5a Retreg2 Ccdc116 Siral2 Spryd3 Herpud1
Hsh2d Dyrk1b Slc22a15 Pabir1 Klc2 Tsr3 Acap3 Pebp1 Ephx3 Bsg Wrn Msl3 Lsm14a Cep44 Ubc Fhdc1 Eif3b Itpkb Alkbh2 4930442H23Rik Cers6 Ctbs Traj13 Gnai1 Arfgef1
Apc2 Tmsb4x Hnrnpr Nf1 Pttg1ip Eif5a2 Epm2aip1 Syne3 Agbl2 Rsl1d1 Rpl31 Paxip1 Kdelr1 Mtmr14 Usp5 Ehd3 Nmnat1 Chst14 Gstp3 Mettl5 Htr1b Tcp11 Lbh Myh7b Slc35h1
Ptges3l Intu Sar1a Copg1 Adprm Hdgfl2 Trbc1 Safb Mblac2 Acsf2 Mreg Nek4 Egln3 Cnpy3 Cyp2u1 Rtl5 Caap1 Gls2 Usp44 Mrpl16 Tnk2 Rpgrip1l Uba1 Pfn4 Sdhaf2
Marchf5 Lrp1 Mtfp1 Blcap Atp6v1a Farp1 Ptprn B3gnt4 Blvrb Ttc8 Pex12 Nrip3 Dpy19l4 Utp18 Smg5 Nmral1 Xpr1 Bcan Ska1 Slc23a2 Abhd14b Chchd7 Spata13 Shcbp1 Kif5b
Dusp7 Gstt3 Nudt3 Fasn Zfp692 Tbx18 Nscme3l Dbr1 Gm10308 Rbm20 Desi1 Kcnk7 Tmem43 Dazap1 Kcnmb4 Tpm1 Babam2 Il24 Rmnd5b Pmpcb Snx21 Parp12 Pinx1 Ssr3 Zfp771
Kctd11 Pals2 Pxdc1 Ccne1 Lpp Ptgfrn A130051J06Rik Cog5 Slc39a8 Snrpd1 Art5 Fas Castor2 Rpl23a Notch4 Enthd1 Zbtb11 Ran Kctd18 Fitm1 Ctnna1 Nudt19 Dlx4 Zfp516 Jmy
Acot9 Got1 Shisa4 Crem Ift52 Pank3 Kif20a Rpl27a Snx2 Ascc2 Tbk1 Tbca Nip7 Cldn34c1 Il7r Hnrnph2 Atp5pf Rasl11a Sumo3 Actn4 Rpf1 Golga2 Figla Arfip2 Rpe
Hcfc1 Gm20547 Exoc4 Gm43738 Tsn Sidt1 Tmem179b Pcbp4 Tmpo Mthfd2 Rnf152 Pde5a Hsd3b7 Ccdc120 Polr2f Pwwp3a Dmac2 Pus1 Lrrc47 Zbed3 Sv2a Sart1 Rgs19 Ica1l Vezt
Pdgfc Msc Gm20431 Alox8 Hif1a Kcna2 Mzt1 Kcp Fgfr3 C2cd4d Ighj3 Pabpn1 Gpr156 Tbc1d2 Nfkb1 Dse Psmc5 Zc3h7b Ska3 Ngdn Vps35 Hspb6 Ctss Lrrc2 Septin14
Nog Rab25 Bend5 Slc36a1 Lix1l Porcn Traj46 Itgb5 6820408C15Rik Nsg1 Irgm1 Mrps16 Spag7 Rasa3 L3hypdh Sccpdh Klhdc2 Mrps18c Ripk2 H2-K1 Mrgbp Kdg4 Barx2 Sri Pias4
Hoxa2 Urm1 Rps13 Sdc4 Itpr2 Sgsm3 Ttc39c Lst1 Ak3 Pacs2 Dcp2 Klhl35 2610318N02Rik 2310061I04Rik Dtl Cct4 Pth1r Junb Coa5 Clba1 Rnf157 Gsto2 Mtch2 Adcy3 Ndufaf3
Nvl Col16a1 Bik Traj41 U2af1 Rhbdf1 Ccdc34 Rbm45 Med22 Ttc13 Extl2 Eri3 Cit Rnf38 Chic2 Trib2 Ly6a Epc1 Stt3a Yipf6 Eif1ad Alg10 Fstl3 Tmppe Isoc1
Pcdh19 Dstyk Usf1 Rufy2 Akr1a1 Drgx Hyi Impdh1 Yap1 Ubr1 Yaf2 Ddx11 Zdhhc7 Snhg16 Npdc1 Tbc1d30 Zfp329 Ovol2 1700102P08Rik Rps6ka1 Brd2 Epb41l5 Atp6v1c2 Cpped1 Gm28036
Mga Mcmbp Fam228b Uchl1 Plaa Arl3 Dux Urb2 Lmnb2 Zfp148 Zcchc4 Brca2 Pex11b Tpcn2 Gfm1 Adsl Maip1 Rnf225 Rfx1 Txnrd2 Pfkm Cdk9 Gm17606 Anapc10 Ptpre
Ucp2 Sir2l1 Hpf1 Rsad2 Phf19 Mtap Tfap2e Gpatch2 Eif1 Kif22 Rita1 Jph4 Stx4a Irf2 Timm8a1 Ppm1m Dhrs4 Il4i1 Cxcr4 Gcc1 Tmt1b Dnah7a Nbas Fads2 Raf1
Tsc22d2 Vwa3a Ckap2 Gsr Gamt Trmt13 Pou2f2 Supt6 Sema3c Zbtb8a Rpl13 Ercc3 Dnase2a Sufu Ccdc85b Canx Rhno1 Fam133b Phf21a Ing1 Sema3d Ift57 Usp35 Zfp553 Fads3
Efcab11 Coro2a Ndufa6 Elmo2 Chaf1a Vps29 Psma7 Lrfn1 Slc11a1 Atg7 Itgb3bp Dnali1 Rassf2 Niban1 Sf3a1 Smim13 Nol10 Ercc2 Mpc2 Sfr1 Zfat Trim37 Lonrf1 Fbxo44 Kxd1
Polr3e Sun2 Adat1 Cyp26a1 Hsd17b7 Hnrnpa1 Wfdc21 Nup210 Gbp9 Sp100 Pex13 Zbp1 Zfp141 Runx2 Dnajc19 Snapc1 Slc38a6 Cfap54 Sdr42e1 Suds3 Ibtk Tnip2 Tnfrsf14 Fbxo32 Trbj1-7
Ccpg1 Abce1 Srxn1 Lrrc14 Nop56 Vamp1 Tmem219 Cecr2 Ppp2ca Tcirg1 Fryl P2ry2 Srr Rai1 Rnf8 Atp6v0d2 Mta3 Dcph1 Mettl16 Celf2 Myo1e Maco1 Zcchc3 Myl6 Eif3m
Cyth3 Eif2b5 Dnase1l3 Narf Rb1 Maskbp3 Arl5b Gm10190 Spa17 Cpsf7 Zbtb18 Aasdh Zfp367 Slc20a1 Mrps5 Sp110 Map9 Bmal2 Cep170b Vps4a Osbpl3 Cers5 Gtf3a Pnisr Usp12
Rtl6 Zbtb7c Cd7 Usp24 Bbs12 Zdhhc9 Rpap1 Slco3a1 Pcbp3 Stpg3 Pabir2 Lmtk3 Eif2d Bod1l Cops8 Spop Zfp712 Cnot11 Skp1 Eef1akmt1 Clec3b Rilpl2 Ppp2r5b Zcchc24 Slc66a2
Spred3 Slc35b1 Prr11 Lmna Pax9 Atpsckmt Tatdn1 Brpf1 Set Ube2g1 Dynlt4 Atp6v0e Atf6 Vamp2 Zfp446 Ecd Ppp1r21 Arnt Taf5 Opa3 Snx24 Mrpl39 Eif4e Samd10 Hif1an
Msantd3 Ank2 Gimap5 Exoc6b Ipo5 Nudt9 Fam193b U2af2 Ppp1r3e Bltp1 Ptbp2 Reep3 Timm50 Cbfa2t2 Ralgapa1 Nedd9 Rab28 H2-Q4 Zfp825 Zfp958 Cdadc1 Adss2 Ptpn11 Commd7 Timm10b
Skida1 Apobr Bpnt1 Grin3b Gm5617 Clcn3 Psmg4 Ltv1 Nisch Ppp6r1 Cpd Gpaa1 Msl2 Mrnip Exosc7 Rif1 Ak2 Usp16 Rock2 Etfdh Igf2bp3 Pex14 Kif3b Atrn Sephs1
Rnf183 Plgrkt Rasal1 Aprt Eif2s1 Ska2 Hnrnph3 Garin3 Ndor1 Naga Gm9945 Fam184a Kmt2b Plcl1 Tarbp1 Rgs9 Msn Zfp143 Barhl2 Nobox Isl2 Rhbdd2 Lrrc57 Pcyox1 Pphln1
Upp1 Naa30 Itm2c Cap2 Hoxb7 Pepd Xrcc1 Ssh3 Ydjc Mei4 Tspan2 Cand1 Ptprt Ahnak 3300002I08Rik Ddias Slc39a10 Ttc1 Septin11 Vps9d1 Mcoln2 Pigw Rab11fip2 Slc35d1 Atf7
Rexo4 Morn1 Gpr171 Sacs Ing5 Xbp1 Nif3l1 Rnf214 Col9a3 Tlcd1 Slc52a2 Pkd1l2 Ccdc47 Sema5b Riok3 Abca2 Utp23 Lrsam1 Spast Tspan4 Prdx5 Utp25 Gsap Cask Kazald1
Akap11 Prr23a1 Vpreb1a Zfhx2 Tsc1 Alkbh4 Nkapl Acot1 Nck1 Bloc1s2 Ppt2 Fgf13 Nkd2 Sharpin Cdc20b Nono Prkag1 Tnfsf13b Prob1 Sos2 Rps21 Tk2 Ppm1j Jarid2 Smim14
Ncoa4 C2cd5 Gipc2 Bbof1 Cfl1 Cabyr Fam149b Kcnc1 Tars1 Kif15 Tdrkh Tfeb Ccdc40 Dgat2 4930558K02Rik Tbc1d22b Cd164 Sik3 Zfand3 Nme2 Cacna2d4 Btg3 Oard1 Ubash3b Kif16b
Hlf Rai14 Trappc2l Gm2a Dok1 Gm10277 Maff Iscu Vdac2 Tpbg Gm10720 Rnf125 Syt6 Eif4g1 Mal Rps25 Rps9 Faap24 Caskin1 Mrpl58 Dnajc7 Farsa Phf2 Sapcd1 Cst3
Tm7sf3 Mindy3 Lamb2 Zfp467 Ifih1 Asap1 Pcdhgc3 En2 Traf1 Arf1 Kat14 Dync2i1 Golt1b Gpr83 Stk25 Smg1 Ube2q2 Cacnb3 Npepl1 Rnf208 Tcta Coq6 Tomm6 Rnf138 Zbtb14
Pakap Aldh6a1 Npy Prdx4 Utp3 Lmnb1 Tcf23 Ikbkb Magohb Pfkfb3 Usp25 Prpf6 Pld3 Slc25a1 Ephb2 Inafm1 Mettl17 Uba2 Cpne2 Lta4h Vps52 Dcaf8 Pomt2 Dclre1a Sfswap
Tbc1d12 Etfa Wapl Ptk2 Eif4enif1 Rab11fip3 Ehmt1 Nr4a2 Scaf8 Zbtb7b Stam Bag2 Kif21b Chtop Aldh8a1 Nrros Usp4 Sec31a Gcnt4 Mctp2 Commd10 Ecel1 Lclat1 Tusc2 Mfn2
Ugcg Bicdl1 Tstd3 N4bp2l1 Tfb1m Alms1 Dhx16 Dach2 Slfn2 Zfp36 Tbkbp1 Fgfr1op2 Slc50a1 Lgals4 Aff1 Prkag2 Tafa3 Bag4 Seh1l Bcor Cep135 Hoxa4 Rundc3b Scg5 Wbp1
Nek11 Tent5c Rps2 Rnf185 Gspt1 Cnbp Fbxo24 Psmg3 Tnik Zfp229 Cpm Cpne5 Mat2b Mbtps1 Tesk2 Irak2 Trmo Ppp1r7 Edem1 Nfkb2 Trp73 Ulk2 Qars1 Med10 Slc39a6
Zgpat Rpap3 Rhog Lair1 Gskip Alg11 Mcub Pigk Snx3 Zdhhc8 Mcl1 Usp8 Sclt1 Gnb2 Zfp13 Wasf2 Map7d1 Psme4 Cdan1 Mpz Med18 Ep400 Trim25 Slc38a10 Uap1
Pafah1b1 Sap25 Znhit2 Tmod4 Snrk Csf1 Pdlim5 Phldb2 Cox15 Tgds Dpp7 Bivm Pelp1 Ptcd1 Kdelr3 Mtres1 Trbj1-5 Ctsd Atpaf2 Thap1 Traj17 Ferry3 Syde2 Igtp Mtmr3
Senp5 Zfp292 Apex2 Mob1b Kiaa0895 Cyld Gm9903 Rab3gap2 Keap1 Hsp90b1 Fzd5 Ireb2 Epop Ptpn9 Glod4 Psmd13 Ecscr Atf7ip Lemd3 Sac3d1 Ercc4 Ino80 Hira Cdk2 Serpinb5
Pym1 Foxd1 Atp7b Mdfic Lzic Hscb Actr3b Gabpb1 Vill Lamc1 Vwa5a Ube4b Tmem214 Atp6v0a2 Pop5 Elp5 9530068E07Rik Cxadr Dgkh Gm11168 Mcfd2 Catsper2 Fbxo4 Zfp593os Ocln
Tmem165 Tnks2 Zcchc2 Zdhhc4 Arl4c Brd3 Crat Zfp558 Slc26a2 Atp11b Ergic1 Arhgef15 Kif17 Pole3 Rorc Kif18a Esyt2 Prkd3 Dhx29 Vps36 Sgsh Nmrk2 Septin4 Galnt9 Selenok
Vgf Hdac4 2410002F23Rik Gm5447 Plekha3 Stradb Erap1 Ykt6 Dpy30 Mkln1 Rhoa Dll1 Cgas Dedd Tmem258 Cggbp1 Eif6 Fam107b Ik Acat2 Tmem63a Pip4k2b Tfrc Ccdc73 Gpt
Nubpl Rnf144a Oas1c Armh3 Sik2 Rhof Enah Mrps7 Psrc1 Mafg Pou4f1 Ptpn3 Klhl2 Tc2n Vps37c Sbk2 Pno1 Cdc25a Plekhb2 Tada2b Traj42 Il17rb Mknk2 Ubxn2b Dtnbp1
Guf1 Kif1b Tgfbrap1 Mthfsd Sdk1 Wfs1 Coa8 Taf11 Muc2 Slfn9 Ccser1 Galr2 Gorasp1 2310022A10Rik Ssbp4 Bid Nek2 Tox2 Nptx2 Uba7 Cops7a Cald1 Dzip1 Vegfc Tmem150a
Tada1 Dnaaf19 Nup85 Il12rb2 Bcr Pde1b Cry1 Synpo Rpl6 Slc35a2 Mrm3 Klf7 Spindoc Armcx5 Kbtbd4 Cherp Fabp3 Kcnk5 Dusp13 Lrrc75a Rps6kc1 Oxsm B3galt2 Hmg20a Card19
Cdk7 Piwil2 Gata4 Tax1bp3 Fgf9 Sh2b3 Paip1 Cert1 Scap Scml4 Ambra1 Bola1 Rps7 Gm27029 Neurl1a Cybc1 Zfp169 Pgm1 Lancl2 Kcna7 Gm10775 Tob2 Utrn Srd5a3 Osbp2
Cops6 Ctbp2 Rars1 Cdc42bpb Myo6 Abca3 Zfp738 Coro1c Hmgxb4 Prss33 Atp6v1g2 Rab40c Tma7 Zic5 Cdk16 Hlx Trmt61a Eeig2 Hs6st2 Mbd2 Glt8d1 Snai3 Phf21b Tspan9 Pdcd6
Chmp6 Asrgl1 Vps37d Rnf14 Ostm1 Lmo4 Pole Macf1 Paxx Bcl3 Sema4c Ndufs1 Dmac2l Zfp949 Nmbr Mt-Cyb Kif2a Stx7 H2-T24 Numa1 Mpped2 Large2 Hk3 Gbx2 Rhod
Zmynd8 Ell3 Rnf5 Ms4a4a Ly6e Irs2 Thada Bricd5 Oxld1 Bfar Tdg Gstz1 Parpbp Ube2q1 Lin9 Aimp2 Hnrnpa3 Icam1 Nfxl1 Nt5c3b Slc2a6 Klhl21 Arhgef37 Ssrp1 Ldlrad4
Celf3 Gli1 Otud7b Fam161a Clgn Rps15a Tinf2 Numb Prrt2 Nrbp1 Cox4i1 Abtb3 Vps35l Slc41a3 Lvrn Gba1 Rbbp6 Daxx Crbn Dohh Tango6 Alg3 Mfsd2a Esrp2 Fdxr
Gtf2f1 Pgrmc1 Brcc3 Usp15 Rps19 Adgra2 Dcaf7 Surf6 Sema4f Rraga Hsd17b1 Tusc3 Eps8 Eomes St6gal1 Nat10 Kansl3 Spink2 Ppm1h Crtc2 Tmem8b Fastkd3 Cd226 Orc5 Rin3
Tspan13 Fads1 Sertad1 Pts Alkbh3 Rex1bd Mcm10 Rab4b B4galt7 Bsdc1 Tuba1c Zfp827 Tubd1 Taf10 Eps15l1 Bcdin3d Tbr1 Mix23 Akt1 Tmed8 Chchd6 Poglut1 Dusp15 Sbf1 Hmgn2
Pwwp2b AB124611 Slc26a8 Slc25a30 Ajm1 Avpi1 Rps4x Nadk2 Tm9sf3 Zbtb3 Mcrs1 Ralgps2 Isca1 Lgr4 Zfp763 Tmem33 Bbs7 Nus1 Lsm6 Sobp Itpkc Odf2 Zfp213 Slc35f2 Elp3
Nxph3 Otulinl Insig1 Cd74 Cdc37l1 Per3 Asxl3 Zfp607a Grik5 Mrpl2 Atg4b E2f2 Nherf1 Dhrs1 Fancg Rpl9 R3hcc1l Zfand2b Gm10643 Frs2 Cdk5rap1 Fbl Mrpl52 Bmi1 Ppp6r3
Trib1 Rbfa Efcab15 Adgrb2 Trmt112 Ap1g2 Lins1 Litaf Psph Yars2 Idnk Tomm22 Slc35e3 Slc4a9 B4galnt3 Psma1 Papola Mrps14 Map4k4 Ube3a Telo2 Irgm2 Dvl3 Mia3 Pold1
Epm2a Brf2 Uba6 Fau Itgal Spg11 Bcl11b Hnf1a Atp11c Tmem87b Ric8a Gm10549 Zmynd15 Zkscan6 Lrrc8c Heatr6 Fhit Cnn2 Tprn Lrrc58 Tbxa2r Ints5 Cdc37 Fuca1 Cmtr2
B4galt5 Chst3 Pofut4 Ddx19b Atp5f1b Crispld2 Cd2ap Tmtc3 Rbm27 Crebrf Ttc39b Mtcp1 Rap2c Scrt1 Nsd2 Irf3 Actn1 Itpr1 Pbk Mrps34 Gopc Fbxo21 Sulf2 Uqcrb Anapc5
Gpr137 Ctxnd1 Rab13 Ppp2r2d Dbndd2 Slc35e2 Prkcd Gpr107 Dnajc24 Bak1 Gm9821 Jam2 Agrp Cfap298 Rec8 Mlxip Snd1 Eef1akmt3 Susd1 Ntan1 Cep192 Bhlhe41 Sqor Plscr1 Plekha8
Pacrg Ccdc88b Dctn4 Tex2 Pbrm1 Map3k5 Itpka Nek9 Yif1a Zfp362 Cript Ankrd48 Zbtb24 Zfp830 Slbp Ptger1 Morn3 Zfp119b Mzf1 Dus2 Cryab Dna2 Rabl2 Ino80c Letm1
H2-Q10 Bola3 Rnf111 Polg Arrb2 Klhdc4 Popdc2 Aifm1 Rnf20 Coil Slf1 Cstf2 Pheta2 Higd1a Tlr12 Bend6 Mapk6 Hoxa11 Csgalnact1 Jag1 Fosb Hddc2 Med17 Pfdn6 Rassf7
Adamts3 Tnfsf9 Ndufb3 Ypel3 Socs1 Cdc42se1 Trim9 Ctsb Zfp426 Nup58 Mdh1b Btf3 Rpsa Zcwpw1 Fxyd5 Faf2 Zfp212 Cmtm1 Sema6b Ip6k1 Ppp1r14a Syncrip Ptpn2 Glipr2 Pop7
Saal1 Psmb3 Tomm40l Sesn3 Slc60a2a Dnm1l D930020B18Rik Dpm1 Flcn Dgke Pbld2 Foxf2 Spsb4 Copa Pnpla7 Il2rg Scp2 Cnih4 Leap2 Slc2a5 Ube2d1 Napepld Pkdrej Zc3h12c Foxb1
Banp Ybx1 Rnf113a2 Plekhm3 Schip1 Sos1 Pdpk1 Trub1 Vgll3 Izumo4 Dcaf6 Ddx1 Zfp995 Atp6v1d Elovl2 Afg3l2 Esrp1 Ss18l1 Cd53 Fignl1 Kyat1 Zfp438 Chd4 Mxd4 Elp6
Col26a1 Tmem192 Suz12 Klhl24 Mrps21 Pitpnm2 Xtbd1 Ube2v1 Ctbp1 Il27ra Ythdc2 Tent4a Tpd52 Ddt Tubb6 Ring1 Jun Fyn Traf4 Id3 Sun1 Ccnf Nfia Ggnbp2 Rnf25
Fbp1 Rab3il1 Ptprj Cutc Kdm4a Gmpr2 Gpx8 Bbs2 Gtf2b Ppp2r5d Lnpk Mrpl13 Cited2 Leprot 1810062G17Rik Pstpip2 Specc1 Vsig10 Plekhh3 St3gal3 Rrp1b Amhr2 Slc25a26 Tor2a Grin2c
Lad1 Hmga1 Alg1 Ankrd54 Mindy1 Ptms Acly Sp9 Mttp Fscn1 Eml3 Pih1d2 Tsc22d3 Gss Pex10 Espl1 Traj19 Myl6b Cep43 Trpm4 Tceanc2 Heatr5a Abhd17c Dennd1a Lratd2
B3galnt2 Ncf2 Zfp948 C6 Tmcc1 Larp4 Coq5 Tnpo1 Dok2 Prmt3 Gm7008 Aopep Slc25a19 4933406P04Rik Zfp1 Ctcf Smarcd3 Ssr2 Prkcq Fam229b Mettl22 Abhd17a Limk1 Wrap73 Ramp2
Micu3 Zfp513 Elovl5 Dph5 Cyp1b1 Ctla4 D5Ertd579e Znrf1 Hic2 Gabpa Ypel5 Atg9b Mboat1 Eed Pxmp2 Baz1a Cars2 Nhlrc3 Rit1 Peli1 Pole2 Pcdh7 Plin5 Psme2 Cd81
Pabpc4 Acyp2 Traj28 Slc39a11 Ap3m1 Cdh7 Zscan25 Baiap2 Rpl36a Dis3l2 Marcks Homer3 Tppp Rnf222 Naa40 Map7d2 Mob3c Hint1 Slc4a1 Tle6 Chst2 Gatm Khnyn Gsto1 Atp5f1e
Otof Rnf2 Ehd4 Thumpd2 Eif2b3 Gm19684 Prr5l Lamtor1 Kcnk4 Hspe1 Lrrcc1 Erbb3 Snw1 Rbm33 Copg2 Wipi2 Med19 Lrrc28 Zfp142 Spint1 Hmgcl Tbrg4 Gm5089 Clec4g Hapln2
Plekhf2 Rragd Hivep2 Lrrc32 Pde3b Tfip11 Relt Mnx1 Bcas3 Flnc Scand1 Tfap2c Myo1f Tet2 Maf Kcnip4 Tor4a Rccd1 Utf1 Ggcx Aqp3 Dennd11 Slc8b1 Txnip Tmem59
Ndufb5 Tbce Rab5c Rrp9 Kat2a Cd200 Gimap3 Gm10645 Kifc5b Plpbp Ebf2 Sec13 Ginm1 Tubb2b St8sia6 Gpd1l Trbv12-2 Angel1 Dtwd2 Miga2 Map2k4 Slc22a20 Zcrb1 Taf4b Ebna1bp2
Sardh Wnt2b Twsg1 Rida Tysnd1 Rab32 Akr1b10 Flnb Dhx38 B4galt6 Zbtb46 Tmem154 Cep19 Srl Syf2 Cipc Zyx Armh2 Comtd1 Slc45a4 H2bc9 Pus3 Tmem79 Tanc1 Riox1
Gmip Tmed6 Jph3 Erlin1 Pi4k2a Myh10 Mdc1 Ptcd3 Mul1 Sec61a1 Letm2 Mettl21a Hacl1 Per2 Washc2 Derl3 Fance Setx Mrps23 Idh1 Ctnnal1 Fancm Pkn1 Ccdc107 Blmh
Syt12 Mrps11 Nfu1 Crebzf Nup133 Adgrl2 2310009B15Rik Yy1 Dlg4 Jund 2810021J22Rik Rbm12b1 Slfn1 Cenatac Srp14 Cd24a P2ry14 Vegfa Paics Lin52 Susd4 Fam229a Gpsm2 Cd82 R3hdm2
Slu7 Ninj2 Trim67 Kiaa0100 Snrpe Atp11a Dynlt5 Slc9a9 D430041D05Rik Osmr Ppm1f Limk2 Dpy19l3 Spice1 Rpl18 Mtnd1 Tmem223 Nek8 Tmed5 Plcg1 Fchsd2 Pmpca Arhgap27 Nova2 Ntmt1
Gpd2 Zdhhc24 Ppp2r5e N4bp3 Ffar2 Zscan29 Fuz Akirin1 Hoxb8 Bbs10 Rasa1 Btbd8 Phtf1 Ice2 Stkld1 Gpatch8 Abtb1 Mrtfb Nphp3 Ehhadh Rpn2 Otud1 Taf4 P2ry13 Ca11
Snx19 Acy1 Inpp5b Svil Sod1 Phrf1 Cds2 Cux2 Fbxw11 Gng10 5730522E02Rik Rem2 Aif1l Uqcrfs1 Ddb1 Ppp1r13b Pdap1 Cflar Limch1 Lrrc51 Phf1 Ccdc17 Kank1 Stra6 Thoc7
Tmem177 Rinl Map3k4 Zfp46 Ccdc57 Sipa1 Atp5me Dnajb11 Zbtb22 Stxbp5 Arl6ip4 Zfp335 Baz2b Kcnip3 Crybb3 Cldn7 Rangap1 Nkain1 Paxbp1 Kdsr Scyl2 Ganc Wbp4 Rev1 Traj47
Eif2ak1 Higd2a Arhgap29 Mtcl1 Eci1 Slc12a2 Dnase1l2 Mfhas1 Rlf Ndufb2 Mcm8 Alpl Tbc1d22a Gm37389 Ell Pten Pspc1 Nup214 Plxdc1 Trmt44 Gabbr1 Bin2 Tmco6 Sct Gabpb2
Nedd4 Tra2a Gadd45b Clk3 Ece1 Tbck Ulbp1 Nid2 Mtmr1 Tyw1 Exog Adk Nim1k Ccdc90b Sgpl1 Mrpl41 Acbd3 Sack1a Slc4a1ap Fgfr4 Becn1 Ccdc106 Dennd1c Pdp1 Itga4
Traj45 Slc38a8 Dcaf5 Stk17b Kidins220 Sh2d5 Heatr1 Zfp710 Dusp1 Abi1 Klhl36 Tmem208 Stag1 Iqce Hmgb1 Retreg3 Rac3 Cyp4f17 Wdr36 Hoxc4 Snx6 Mogat1 Dclre1b Smpd4 Zfp568
Cdca5 Rc3h1 Sdf4 Bcl9 Fkbpl Cyb561d1 Gng5 Nr4a1 Aspm Utp20 Nup37 Vamp5 Pkp3 Hspbap1 Nr2f2 Pdcd4 Eloc Smarca4 Arih2 Ndufb11 Txndc9 Pou4f2 Rps10 Specc1l Tcp11l1
Rnf4 Oxt Terb1 C130050O18Rik Hint3 Lats2 Slc30a2 Trappc14 Anapc4 Rab29 Dnajc15 Il2ra Emc8 Slc44a1 Dync2h1 Pmel Pfdn2 Pgm2 Pkn2 Vps13d Pdia6 Ankrd37 Aqp7 Tespa1 Gpr45
Apaf1 Ascc1 Zcchc7 Agfg2 Fbxo5 Znrf4 Zbed6 Traj39 Ablim2 Ndc80 Wdr55 Cdk11b Zfp526 Hycc1 Plac8 Zfp787 Arhgap45 Ankrd17 Mre11a Rpl3 Nfatc2 Atf3 Adss1 Cryba4 Zfp759
Lyrm4 Ccz1 Acp5 Rhoc Rbmxl1 Alg8 Cfdp1 Cdca2 Tmem144 Ggta1 Bmp2k Hras Tfdp2 Dnajc1 Csrp1 Fgd2 Zw10 Fam163a Terb2 Apcdd1 Ttll13 Ipo7 B4galt1 Sfrp4 Aamp
Tnfrsf18 Tspo Atad3a Napg Plekhf1 Aatk Nopchap1 Rhpn2 Myh9 Plxnb2 Slc5a5 Slc68a1 Ctdspl Cep55 Emc2 Ufsp2 Atrx Spata33 Wdr25 Rbm8a Fbxo30 Cdh24 Akr7a5 Dcaf15 Creld2
